microRNA set: aldose 1-epimerase activity (GO:0004034)
Species: Homo sapiens
Database: miEAA, GO Annotations indirect mature

microRNAs (25):
- hsa-miR-1-5p
- hsa-miR-129-5p
- hsa-miR-1305
- hsa-miR-1306-5p
- hsa-miR-1915-3p
- hsa-miR-1976
- hsa-miR-3157-5p
- hsa-miR-335-3p
- hsa-miR-370-3p
- hsa-miR-375-3p
- hsa-miR-3977
- hsa-miR-4279
- hsa-miR-4444
- hsa-miR-455-3p
- hsa-miR-4698
- hsa-miR-4726-3p
- hsa-miR-4803
- hsa-miR-498-5p
- hsa-miR-5003-3p
- hsa-miR-607
- hsa-miR-6764-5p
- hsa-miR-6840-3p
- hsa-miR-6893-3p
- hsa-miR-8055
- hsa-miR-8063
